microRNA set: disordered domain specific binding (GO:0097718)
Species: Rattus norvegicus
Database: miEAA, GO Annotations indirect mature

microRNAs (17):
- rno-let-7a-5p
- rno-miR-1-3p
- rno-miR-106b-5p
- rno-miR-181a-5p
- rno-miR-181d-3p
- rno-miR-200a-3p
- rno-miR-21-5p
- rno-miR-293-5p
- rno-miR-29a-3p
- rno-miR-29c-3p
- rno-miR-30a-5p
- rno-miR-30b-5p
- rno-miR-30c-5p
- rno-miR-338-3p
- rno-miR-34a-5p
- rno-miR-676
- rno-miR-93-5p
